# ion transport (GO:0006811)

Organism: Danio rerio
Source: FishEnrichr library GO Biological Process GeneRIF Predicted zscore
Set type: genes predicted for the term from their co-expression with genes already linked to it

Genes (65):
actc2, ltbp3, tbx20, hspb11, aqp8a.1, lrrc39, itga5, uqcrb, macf1a, dmrta2, prkar1aa, mef2ca, zbtb4, mical2a, sptan1, pgk1, tbx5a, tpm4a, mcamb, slc4a3, foxo4, trpv4, fxyd3, ndrg4, dtnba,
prdm1a, nppb, aplnra, actn2b, mustn1b, ppp2r3a, ldb3a, chd5, myo18aa, msrb3, kcnh6a, arnt2, nme2b.2, pvalb7, nppa, tnnt2a, ccdc136b, hspb7, ddit3, vdac2, rock2a, fgf24, ahr2, nkx2-5, tgfb2,
myo1ea, rnf207b, wnk1b, bmp10, gas6, glra1, cap2, myo1cb, gapdh, popdc2, myo18ab, vegfaa, il6st, popdc1, gata5
